# muscle structure development

Organism: Homo sapiens
Source: Gene Ontology annotations
Aspect: biological process
Further genes annotated only to more specific terms: 325
Evidence codes: IBA biological aspect of ancestor; IEA electronic annotation; ISS sequence or structural similarity

The progression of a muscle structure over time, from its formation to its mature state. Muscle structures are contractile cells, tissues or organs that are found in multicellular organisms.

Genes annotated directly (1):
- CAPN3 (calpain 3): involved in, ISS; IEA

Genes annotated directly: involved in, IBA (8):
PDLIM1, PDLIM5, PDLIM4, PDLIM7, PRICKLE4, PDLIM3, PDLIM2, LDB3

Genes annotated directly: involved in, IEA (5):
FXR1, HOXA2, SKI, SKIL, SVIL

Identifier: GO:0061061
Parent terms: is a animal gross anatomical part developmental process
Child terms with annotated genes: muscle organ development (176); somatic muscle development (3); muscle cell differentiation (205); myoblast differentiation (28)
